Organism: Mus musculus
Source: miEAA, GO Annotations indirect mature

microRNAs (157):
mmu-miR-23b-3p mmu-let-7c-5p mmu-miR-5119 mmu-miR-758-3p mmu-miR-466l-3p mmu-miR-196b-5p mmu-miR-465b-5p mmu-miR-344-3p mmu-miR-26b-5p mmu-miR-224-5p mmu-miR-711 mmu-miR-7a-5p mmu-miR-194-5p mmu-miR-125b-5p mmu-miR-383-5p mmu-miR-466d-5p mmu-miR-374c-5p mmu-miR-451a mmu-miR-717 mmu-miR-3087-3p mmu-miR-568 mmu-miR-30e-5p mmu-miR-466i-5p mmu-miR-3097-3p mmu-miR-2136
mmu-miR-200b-3p mmu-miR-543-3p mmu-miR-320-3p mmu-miR-344d-3p mmu-let-7b-5p mmu-miR-329-3p mmu-miR-410-3p mmu-miR-3068-5p mmu-miR-703 mmu-miR-181a-5p mmu-miR-466a-5p mmu-miR-223-3p mmu-miR-292a-5p mmu-miR-297b-5p mmu-miR-23a-3p mmu-miR-149-5p mmu-miR-196a-5p mmu-miR-106b-5p mmu-miR-495-3p mmu-miR-494-3p mmu-miR-297a-5p mmu-miR-10a-5p mmu-miR-129-5p mmu-miR-695 mmu-miR-1912-3p
mmu-miR-875-5p mmu-miR-103-3p mmu-miR-3470b mmu-miR-3074-5p mmu-miR-3065-5p mmu-miR-1192 mmu-miR-465a-5p mmu-miR-669f-3p mmu-miR-15b-5p mmu-miR-361-5p mmu-miR-3074-2-3p mmu-miR-488-3p mmu-miR-743a-3p mmu-miR-344e-3p mmu-miR-26a-5p mmu-miR-448-5p mmu-miR-1938 mmu-miR-674-5p mmu-miR-7b-5p mmu-miR-350-3p mmu-miR-3089-5p mmu-miR-466p-5p mmu-miR-1839-5p mmu-miR-10b-5p mmu-miR-93-5p
mmu-miR-301b-3p mmu-miR-125b-2-3p mmu-miR-200c-3p mmu-miR-3112-5p mmu-miR-340-5p mmu-miR-742-3p mmu-miR-195a-5p mmu-miR-362-5p mmu-miR-546 mmu-miR-134-5p mmu-miR-331-5p mmu-miR-432 mmu-miR-686 mmu-miR-3473d mmu-miR-425-5p mmu-miR-17-5p mmu-let-7a-5p mmu-miR-1198-5p mmu-miR-1199-5p mmu-miR-140-5p mmu-miR-466i-3p mmu-miR-3064-5p mmu-miR-376b-3p mmu-miR-322-5p mmu-miR-3085-3p
mmu-miR-1927 mmu-miR-687 mmu-miR-5101 mmu-miR-532-3p mmu-miR-471-3p mmu-miR-429-3p mmu-miR-694 mmu-miR-466m-3p mmu-miR-344c-3p mmu-miR-335-5p mmu-miR-19b-3p mmu-miR-470-5p mmu-miR-5098 mmu-miR-497a-5p mmu-miR-466e-5p mmu-miR-29a-3p mmu-miR-3108-5p mmu-miR-743b-3p mmu-miR-377-3p mmu-miR-146a-5p mmu-miR-21a-5p mmu-miR-465c-5p mmu-miR-412-5p mmu-miR-466q mmu-miR-876-5p
mmu-miR-466n-3p mmu-miR-324-3p mmu-miR-362-3p mmu-miR-615-5p mmu-miR-107-3p mmu-miR-467f mmu-miR-370-3p mmu-miR-297c-5p mmu-miR-1894-5p mmu-miR-466o-3p mmu-miR-1907 mmu-miR-669c-3p mmu-miR-1187 mmu-miR-466k mmu-miR-339-5p mmu-miR-9-5p mmu-miR-335-3p mmu-miR-34b-5p mmu-miR-20b-5p mmu-miR-541-5p mmu-miR-590-3p mmu-miR-148a-3p mmu-miR-1896 mmu-miR-466l-5p mmu-miR-1906
mmu-miR-20a-5p mmu-miR-106a-5p mmu-miR-2183 mmu-miR-15a-5p mmu-miR-466f-3p mmu-miR-290a-5p mmu-miR-16-5p

microRNA set: cytoplasmic stress granule (GO:0010494)
